GO term: malate transmembrane transport
Species: Xenopus tropicalis
Database: Gene Ontology annotations
Description: A process in which a malate ion is transported across a membrane.
Identifier: GO:0071423
Synonyms: malate membrane transport; transmembrane malate transport
Parent terms: is a malate transport; is a carboxylic acid transmembrane transport
Aspect: biological process
Evidence codes: IBA biological aspect of ancestor

Genes annotated directly (1):
- cd151 (CD151 molecule (Raph blood group)): involved in, IBA
